HPO Gene-Disease Associations
Organism: Homo sapiens
Source: Harmonizome
Phenotype-causing gene mutations of human phenotypes from disease knowledgebases

KIF21A, PHOX2A, TUBB2B, TUBB3 (congenital fibrosis of extraocular muscles; Congenital non-progressive ophthalmoplegia with multiple extraocular muscle restrictions. Typically, there is ptosis and variable degrees of restriction of horizontal and vertical eye movements. (Human Phenotype Ontology, HP_0001491))
HADHA (long chain 3 hydroxyacyl coa dehydrogenase deficiency)
PANK2, PDGFB (motor tics; Movement-based tics affecting discrete muscle groups. (Human Phenotype Ontology, HP_0100034))
CRTAP (absent pulmonary artery; A congenital defect with aplasia (absence) of one of the right or left pulmonary artery. (Human Phenotype Ontology, HP_0004960))
ITK, NCF4, NLRP12, NLRP3, ORAI1 (recurrent aphthous stomatitis; disease cluster belonging to disease group other (Genetic Association Database))
GJA1 (4-5 finger syndactyly; Syndactyly with fusion of fingers four and five. (Human Phenotype Ontology, HP_0010705))
ATM, CASP8 (defective b cell activation)
PTCH1, SCP2 (abnormality of thalamus morphology; An abnormality of the thalamus. (Human Phenotype Ontology, HP_0010663))
COL2A1 (aplasia/hypoplasia of the distal phalanx of the 4th finger)
FGFR2, TWIST1 (polydactyly affecting the 2nd finger)
AGK (exercise-induced lactic acidemia; A form of lactic acidemia that occurs following exercise or exertion. (Human Phenotype Ontology, HP_0004901))
ATXN3 (facial-lingual fasciculations; Fasciculations affecting the tongue muscle and the musculature of the face. (Human Phenotype Ontology, HP_0007089))
COL11A2, COL2A1 (large tarsal bones)
IHH, PCNT, SALL1 (abnormality of metacarpal epiphyses)
AGPAT2, BSCL2, LMNA (acute pancreatitis)
ASL, ASS1, CPS1, SLC3A1, SLC7A9 (abnormality of arginine metabolism; An abnormality of a arginine metabolic process. (Human Phenotype Ontology, HP_0010909))
VCAN (peripheral traction retinal detachment)
CRB1, RPGRIP1 (high-grade hypermetropia; A severe form of hypermetropia with over +4.00 diopters. (Human Phenotype Ontology, HP_0008499))
SCN5A (complete heart block with broad rs complexes)
PTCH1, PTCH2, SUFU (keratocystic odontogenic tumor; A benign uni- or multicystic, intraosseous tumor of odontogenic origin, with a characteristic lining of parakeratinized stratified squamous epithelium and potential for aggressive, infiltrative behaviour. (Human Phenotype Ontology, HP_0010603))
PIEZO2 (fixed facial expression)
MLH1, MSH2, MSH6 (neoplasm of the larynx)
MCCC1 (acute hepatic steatosis; An acute form of hepatic steatosis. (Human Phenotype Ontology, HP_0006573))
PTPN11, SHOX (multiple exostoses; Presence of more than one exostosis. An exostosis is a benign growth the projects outward from the bone surface. It is cappped by cartilage, and arises from a bone that develops from cartilage. (Human Phenotype Ontology, HP_0002762))
NPC1, NPC2 (abnormal cholesterol homeostasis)
LMNA, ZMPSTE24 (loss of truncal subcutaneous adipose tissue; Loss (reduction of previously present) of subcutaneous adipose tissue in the region of the trunk. (Human Phenotype Ontology, HP_0009002))
FGFR2, TWIST1 (partial duplication of the distal phalanx of the 3rd finger; Partial duplication of the distal phalanx of middle finger, seen on x-rays as a broad and/or bifid phalanx. (Human Phenotype Ontology, HP_0009968))
ASAH1, TRPV4 (progressive distal muscular atrophy; Progressive muscular atrophy affecting muscles in the distal portions of the extremities. (Human Phenotype Ontology, HP_0008955))
FBLN5, FBN1, MED12, TGFBR1, TGFBR2 (ascending aortic aneurysm; A bulging, weakened area in the wall of the ascending thoracic aorta. (Human Phenotype Ontology, HP_0002631))
ECM1 (bilateral intracranial calcifications; Deposition of calcium salts on both sides of the brain. (Human Phenotype Ontology, HP_0005671))
